# box H/ACA snoRNP complex binding

Organism: Rattus norvegicus
Source: Gene Ontology annotations
Aspect: molecular function
Evidence codes: IDA direct assay

Binding to a box H/ACA snoRNP complex.

Genes annotated directly (1):
- Nolc1 (nucleolar and coiled-body phosphoprotein 1): enables, IDA PMID:10679015

Identifier: GO:0062065
Parent terms: is a snoRNP binding
